Relations of Homo sapiens NCOA3 in curated interaction databases, through Pathway Commons

NCOA3 interacts with ABL1 (BioGRID) [PMID 18765637]; ACTA1 (BioGRID) [PMID 16051665]; ADGRG2 (HPRD) [PMID 15174051]; ADRA1B (HPRD) [PMID 15174051]; AGA (HPRD) [PMID 15174051]; AHSG (HPRD) [PMID 15174051]; AK2 (BioGRID) [PMID 35831314]; AKT1S1 (BIND) [PMID 16137620]; ALB (IntAct/BioGRID/HPRD) [PMID 15174051]; ALG13 (BioGRID) [PMID 29395067]; AMPD3 (HPRD) [PMID 15174051]; ANKRD11 (BIND/BioGRID) [PMID 15184363]; ANXA2 (BioGRID) [PMID 16051665]; AP1M1 (HPRD) [PMID 15174051]; AP4E1 (HPRD) [PMID 15174051]; APOA1 (BIND/HPRD) [PMID 15174051, 15808510]; APOA2 (HPRD) [PMID 15174051]; APOA4 (HPRD) [PMID 15174051]; APOC1 (HPRD) [PMID 15174051]; APOC2 (HPRD) [PMID 15174051]; APOC3 (HPRD) [PMID 15174051]; APOE (HPRD) [PMID 15174051]; AR (IntAct/BioGRID/HPRD) [PMID 10965917, 11747336, 14966121, 16951154, 21047772, 32668201 and 2 more]; ARID1B (BioGRID) [PMID 35831314]; ARNT2 (IntAct/BioGRID) [PMID 24722188].
NCOA3 interacts with ASIC2 (BIND) [PMID 15788656]; ATAD2 (IntAct/DIP/BioGRID) [PMID 17998543]; ATG9A (BioGRID) [PMID 34369648]; ATM (BIND/HPRD) [PMID 15174051, 15808510]; AURKB (BIND) [PMID 15788656]; B3GNT2 (HPRD) [PMID 17998543]; BABAM2 (BioGRID) [PMID 21577200]; BAX (BIND) [PMID 16137620]; BBC3 (BIND/HPRD) [PMID 15174051, 16137620]; BIRC2 (BIND) [PMID 15808510]; BIRC3 (BIND) [PMID 15808510]; BIRC5 (BIND) [PMID 15788656]; BLVRB (BIND) [PMID 16137620]; BMP6 (HPRD) [PMID 10504300]; BMP7 (HPRD) [PMID 7791754]; BRCA1 (BioGRID) [PMID 14578343, 16860316]; BRD4 (BioGRID) [PMID 32416067]; CABLES1 (HPRD) [PMID 15174051]; CAMTA1 (HPRD) [PMID 15174051]; CARM1 (BIND/IntAct/DIP/BioGRID) [PMID 15383283, 16923966, 16938873, 17043108, 18511550, 26267537]; CCL2 (BIND) [PMID 15788656]; CCND1 (BIND/BioGRID/HPRD) [PMID 9832502, 15808510]; CD209 (BIND) [PMID 16137620]; CD82 (BIND) [PMID 15808510]; CDC27 (BIND) [PMID 15788656].
NCOA3 interacts with CDC42EP5 (BIND) [PMID 16137620]; CDC45 (HPRD) [PMID 15174051]; CDC6 (BIND) [PMID 15788656]; CDCP1 (HPRD) [PMID 15174051]; CDKN3 (BioGRID) [PMID 21577200]; CEP44 (HPRD) [PMID 15174051]; CFB (HPRD) [PMID 15174051]; CFD (HPRD) [PMID 15174051]; CFH (HPRD) [PMID 15174051]; CHKB (HPRD) [PMID 15174051]; CHUK (IntAct/BioGRID/HPRD) [PMID 11971985, 15383283, 15808510, 16051665]; CLCA2 (HPRD) [PMID 15174051]; CLU (BIND) [PMID 15808510]; CNGB3 (BIND) [PMID 15808510]; CNOT1 (HPRD) [PMID 15174051]; CNOT3 (BIND) [PMID 16137620]; COPZ2 (BIND) [PMID 15788656]; CRB1 (HPRD) [PMID 15174051]; CREBBP (BIND/IntAct/BioGRID/HPRD) [PMID 8616895, 9192892, 9267036, 9346901, 11076796, 11823864 and 9 more]; CROT (HPRD) [PMID 15174051]; CSNK1E (IntAct/BioGRID) [PMID 21577200]; CST3 (HPRD) [PMID 15174051]; CSTF3 (BIND) [PMID 15808510]; CTDSPL2 (BioGRID) [PMID 26674342]; CTSD (BIND) [PMID 15808510].
NCOA3 interacts with CTSL (HPRD) [PMID 15174051]; CUL3 (BioGRID) [PMID 22147914]; CYTH2 (BIND) [PMID 16137620]; DCD (HPRD) [PMID 15174051]; DCTN6 (BioGRID) [PMID 21577200]; DDB2 (BIND) [PMID 15808510]; DDX17 (HPRD) [PMID 11250900]; DDX5 (HPRD) [PMID 11250900]; DERL1 (HPRD) [PMID 15174051]; DGKG (HPRD) [PMID 15174051]; DHX8 (BIND) [PMID 15788656]; DICER1 (HPRD) [PMID 15174051]; DLG2 (BIND) [PMID 15808510]; DMD (HPRD) [PMID 15174051]; DPP9 (BIND) [PMID 16137620]; DTX2 (BioGRID) [PMID 35198878]; E2F1 (BIND/IntAct/DIP/BioGRID/HPRD) [PMID 15169882, 16648476, 16938873]; EBAG9 (BIND) [PMID 15808510]; EHD1 (BIND) [PMID 15808510]; EHMT2 (IntAct) [PMID 26028330]; EIF3E (IntAct/BioGRID) [PMID 20890303]; ELAVL1 (BioGRID) [PMID 19322201]; ENPP2 (BIND) [PMID 15808510]; EP300 (IntAct/BioGRID/HPRD) [PMID 9267036, 10490106, 10655477, 10866661, 11823864, 15145939 and 7 more]; ERBB2 (BIND) [PMID 15788656].
NCOA3 interacts with ERCC1 (BIND) [PMID 16137620]; ERCC2 (BIND) [PMID 16137620]; ERG (IntAct/BioGRID) [PMID 35140242]; ESR1 (BIND/IntAct/BioGRID/HPRD) [PMID 9192892, 9346901, 9765300, 10490106, 11050174, 11353774 and 26 more]; ESR2 (IntAct/BioGRID/HPRD) [PMID 9765300, 10681591, 11376110, 11389589, 11500849, 12554772 and 2 more]; ESRRA (BIND/BioGRID/HPRD) [PMID 10598588, 15604093, 19462000, 33450359]; ESRRB (BioGRID/HPRD) [PMID 10598588]; ETS1 (BIND/BioGRID) [PMID 15788656]; ETS2 (BIND/BioGRID) [PMID 15788656]; ETV1 (BIND/BioGRID) [PMID 14747462]; ETV4 (IntAct/BioGRID) [PMID 35140242]; EWSR1 (BioGRID) [PMID 24999758]; EXT1 (BIND) [PMID 15808510]; EZH2 (BioGRID) [PMID 27634302]; F2 (HPRD) [PMID 15174051]; F7 (HPRD) [PMID 15174051]; FBXW7 (BioGRID) [PMID 23514585]; FEV (IntAct/BioGRID) [PMID 35140242]; FGA (HPRD) [PMID 15174051]; FGF4 (BIND) [PMID 15808510]; FGFR1 (BIND) [PMID 15808510]; FLI1 (BIND) [PMID 15808510]; FLII (BioGRID) [PMID 14966289]; FLRT1 (BIND) [PMID 15808510]; FN1 (HPRD) [PMID 15174051].
NCOA3 interacts with FOS (BioGRID) [PMID 18511550]; FOSB (BIND) [PMID 16137620]; FOSL1 (BIND) [PMID 15808510]; FOXA1 (BioGRID) [PMID 27926873]; FOXG1 (BioGRID) [PMID 23660594]; FOXI1 (IntAct/BioGRID) [PMID 35140242]; FUT3 (BIND) [PMID 16137620]; FZR1 (BioGRID) [PMID 33306668]; GABBR1 (HPRD) [PMID 15174051]; GAL (BIND) [PMID 15808510]; GARIN5B (HPRD) [PMID 15174051]; GATA2 (IntAct/BioGRID) [PMID 35140242]; GATA3 (IntAct/BioGRID) [PMID 26028330, 26153859, 35140242]; GCM1 (IntAct/BioGRID) [PMID 35140242]; GCN1 (HPRD) [PMID 15174051]; GDF15 (BIND) [PMID 16137620]; GFAP (HPRD) [PMID 15174051]; GGNBP2 (BIND) [PMID 15788656]; GIPC1 (BIND) [PMID 16137620]; GJC2 (HPRD) [PMID 15174051]; GLRA1 (IntAct) [PMID 12917342]; GPI (BIND) [PMID 16137620]; GRAP2 (HPRD) [PMID 15174051]; GRHL2 (IntAct) [PMID 26153859]; GRIP1 (IntAct) [PMID 17476305].
NCOA3 interacts with GSK3B (BIND/BioGRID) [PMID 15383283]; GSN (HPRD) [PMID 15174051]; GSTP1 (BIND) [PMID 15808510]; GTF2B (HPRD) [PMID 9267036]; GTF2E2 (BIND) [PMID 15808510]; GTF2H1 (BIND) [PMID 15808510]; H3-4 (BioGRID) [PMID 11163245, 14747462]; H4C1 (BioGRID) [PMID 11163245, 14747462]; H4C11 (BioGRID) [PMID 11163245, 14747462]; H4C12 (BioGRID) [PMID 11163245, 14747462]; H4C13 (BioGRID) [PMID 11163245, 14747462]; H4C14 (BioGRID) [PMID 11163245, 14747462]; H4C15 (BioGRID) [PMID 11163245, 14747462]; H4C16 (BioGRID) [PMID 11163245, 14747462]; H4C2 (BioGRID) [PMID 11163245, 14747462]; H4C3 (BioGRID) [PMID 11163245, 14747462]; H4C4 (BioGRID) [PMID 11163245, 14747462]; H4C5 (BioGRID) [PMID 11163245, 14747462]; H4C6 (BioGRID) [PMID 11163245, 14747462]; H4C8 (BioGRID) [PMID 11163245, 14747462]; H4C9 (BioGRID) [PMID 11163245, 14747462]; HBB (BIND) [PMID 15808510]; HBE1 (BIND) [PMID 15808510]; HERPUD1 (BIND) [PMID 15808510]; HEY1 (BIND) [PMID 15808510].
NCOA3 interacts with HIF1AN (IntAct/BioGRID) [PMID 26972000]; HNF1A (BioGRID) [PMID 10777539]; HNF1B (IntAct/BioGRID) [PMID 35140242]; HNF4A (BIND/IntAct/BioGRID) [PMID 14988562, 35140242]; HNRNPD (IntAct/BioGRID) [PMID 30021884]; HP (HPRD) [PMID 15174051]; HPX (HPRD) [PMID 15174051]; ICAM1 (BIND) [PMID 16137620]; IER2 (BIND) [PMID 16137620]; IGDCC4 (HPRD) [PMID 15174051]; IGF2 (BIND) [PMID 15808510]; IGF2-AS (BIND) [PMID 15808510]; IGHG1 (HPRD) [PMID 15174051]; IGKC (HPRD) [PMID 15174051]; IKBKB (IntAct/BioGRID/HPRD) [PMID 11971985, 16051665]; IKBKG (IntAct/BioGRID/HPRD) [PMID 11971985, 16051665]; IL11 (BIND) [PMID 16137620]; INSR (BIND) [PMID 16137620]; IQCK (BioGRID) [PMID 21577200]; IRF4 (IntAct/BioGRID) [PMID 35140242]; ITGA2 (HPRD) [PMID 15174051]; ITGB5 (HPRD) [PMID 15174051]; ITIH1 (HPRD) [PMID 15174051]; JARID2 (HPRD) [PMID 15174051]; JUN (HPRD) [PMID 11477071].
NCOA3 interacts with JUNB (BIND) [PMID 16137620]; JUND (BIND) [PMID 16137620]; KANK2 (IntAct/BioGRID) [PMID 17476305]; KAT2B (BIND/BioGRID/HPRD) [PMID 9267036, 9346901, 9445475]; KCNJ12 (BIND) [PMID 15788656]; KCNJ14 (BIND) [PMID 16137620]; KCNMA1 (HPRD) [PMID 15174051]; KLF15 (IntAct/BioGRID) [PMID 35140242]; KLF4 (IntAct/BioGRID) [PMID 35140242]; KLF5 (IntAct/BioGRID) [PMID 35140242]; KLF8 (IntAct/BioGRID) [PMID 35140242]; KLK3 (BIND/HPRD) [PMID 15174051, 16137620]; KRT1 (HPRD) [PMID 15174051]; KRT10 (HPRD) [PMID 15174051]; KRT13 (HPRD) [PMID 15174051]; KRT14 (HPRD) [PMID 15174051]; KRT16 (HPRD) [PMID 15174051]; KRT5 (HPRD) [PMID 15174051]; KRT6A (HPRD) [PMID 15174051]; KRT6B (HPRD) [PMID 15174051]; KRT9 (HPRD) [PMID 15174051]; LAT (HPRD) [PMID 15174051]; LDB3 (HPRD) [PMID 15174051]; LENG1 (BIND) [PMID 16137620]; LENG8 (BIND) [PMID 16137620].
NCOA3 interacts with LENG9 (BIND) [PMID 16137620]; LIG1 (BIND) [PMID 16137620]; LMNB2 (BIND) [PMID 16137620]; LMO1 (BIND) [PMID 15808510]; MAK (IntAct) [PMID 16951154]; MAPK1 (BioGRID/HPRD) [PMID 10866661, 15383283, 16456540]; MAPK14 (IntAct/BioGRID/HPRD) [PMID 15383283, 16135815, 16456540]; MAPK8 (BioGRID) [PMID 15383283]; MED13 (BIND) [PMID 15788656]; MEN1 (BIND) [PMID 15808510]; MIA2 (HPRD) [PMID 15174051]; MIF (BioGRID) [PMID 35271311]; MMP1 (BIND) [PMID 15808510]; MMS19 (BioGRID/HPRD) [PMID 11279242]; MN1 (BioGRID) [PMID 12569362]; MORC2 (BioGRID) [PMID 16051665]; MRPL23 (BIND) [PMID 15808510]; MRTFA (BioGRID) [PMID 17360478]; MRTFB (BioGRID) [PMID 17360478]; MTA3 (IntAct) [PMID 26028330]; MTUS1 (BIND) [PMID 15808510]; MYADM (BIND) [PMID 16137620]; MYC (BIND/BioGRID) [PMID 15808510, 32140074]; MYH9 (BioGRID) [PMID 16051665]; MYL4 (HPRD) [PMID 15174051].
NCOA3 interacts with MYOCD (BioGRID) [PMID 17360478]; NBR2 (BIND) [PMID 15788656]; NCAM1 (BIND) [PMID 15808510]; NCOA1 (IntAct/BioGRID) [PMID 17476305, 18267973]; NCOA2 (IntAct/BioGRID) [PMID 11971985, 18267973, 35831314]; NCOR1 (BioGRID) [PMID 12089344]; NCOR2 (BioGRID/HPRD) [PMID 9267036, 20392877]; NDUFA3 (BIND) [PMID 16137620]; NEK8 (BIND) [PMID 15788656]; NFATC3 (BioGRID) [PMID 16051665]; NFIA (IntAct/BioGRID) [PMID 35140242]; NFIB (IntAct/BioGRID) [PMID 35140242]; NFIC (IntAct/BioGRID) [PMID 35140242]; NFKB1 (BioGRID) [PMID 15383283]; NKX2-1 (BioGRID) [PMID 11076796, 15449938]; NLRC4 (HPRD) [PMID 15174051]; NPAS2 (BioGRID/HPRD) [PMID 14645221]; NPHS1 (HPRD) [PMID 15174051]; NPM1 (BioGRID) [PMID 9192892, 9346901, 15604093, 16456540, 17475621, 19144644 and 1 more]; NR0B2 (BioGRID) [PMID 11668176]; NR1H2 (BIND/BioGRID/HPRD) [PMID 15604093]; NR1H3 (BIND/BioGRID/HPRD) [PMID 15604093]; NR1I2 (BioGRID/HPRD) [PMID 16219912]; NR1I3 (BioGRID) [PMID 15888456]; NR2F1 (BioGRID) [PMID 10652338].
NCOA3 interacts with NR2F6 (BIND) [PMID 16137620]; NR3C1 (BioGRID) [PMID 11266503, 12917342, 18160712, 28611094, 31182584, 36613751]; NR4A1 (BioGRID/HPRD) [PMID 12082103]; NR5A2 (BIND/BioGRID) [PMID 11668176, 15723037]; NRIP1 (IntAct) [PMID 26153859]; NSD2 (BioGRID) [PMID 33589584]; NUP35 (BioGRID) [PMID 32344865]; NUP98 (BIND) [PMID 15808510]; OAZ1 (BIND) [PMID 16137620]; OBSL1 (HPRD) [PMID 15174051]; OPTN (IntAct) [PMID 32814053]; OR2T6 (HPRD) [PMID 15174051]; OR3A2 (HPRD) [PMID 15174051]; OR8D2 (HPRD) [PMID 15174051]; PALB2 (HPRD) [PMID 15174051]; PAX2 (IntAct/BioGRID) [PMID 35140242]; PAX6 (IntAct/BioGRID) [PMID 35140242]; PAX7 (IntAct/BioGRID) [PMID 35140242]; PAX8 (IntAct/BioGRID) [PMID 35140242]; PAX9 (IntAct/BioGRID) [PMID 35140242]; PBK (BIND) [PMID 15808510]; PC (BIND) [PMID 15808510]; PCDH1 (HPRD) [PMID 15174051]; PCED1B (HPRD) [PMID 15174051]; PDE4B (HPRD) [PMID 15174051].
NCOA3 interacts with PDZRN4 (HPRD) [PMID 15174051]; PEG3 (HPRD) [PMID 15174051]; PENK (BIND) [PMID 15808510]; PF4V1 (HPRD) [PMID 15174051]; PGR (IntAct/BioGRID/HPRD) [PMID 10757795, 15937332, 16728408, 19357364, 26153859]; PHF1 (BioGRID) [PMID 29846670]; PIAS1 (BioGRID) [PMID 22283414]; PIK3R5 (BIND) [PMID 15788656]; PIN1 (BIND/BioGRID/HPRD) [PMID 16137620, 16227615]; PLA2G4F (HPRD) [PMID 15174051]; PLAG1 (HPRD) [PMID 15174051]; PLEKHB1 (BIND) [PMID 15808510]; PML (BioGRID) [PMID 9192892, 9346901, 15604093, 16456540, 17475621, 19144644 and 1 more]; PNKP (BIND) [PMID 16137620]; POU6F2 (HPRD) [PMID 15174051]; PPARA (BIND/BioGRID) [PMID 9238002, 15888456]; PPARD (BioGRID) [PMID 15001550, 15888456]; PPARG (BIND/IntAct/BioGRID/HPRD) [PMID 11027271, 11500849, 11877444, 15604093, 15888456, 19596656 and 2 more]; PPBP (HPRD) [PMID 15174051]; PRCP (BIND) [PMID 15808510]; PRG4 (HPRD) [PMID 15174051]; PRKCZ (BioGRID) [PMID 18313384]; PRMT1 (BioGRID/HPRD) [PMID 11050077]; PRSS3 (HPRD) [PMID 15174051]; PSCA (BIND) [PMID 15808510].
NCOA3 interacts with PSMA3 (BioGRID) [PMID 18313384]; PSMB9 (IntAct/BioGRID/HPRD) [PMID 16957778]; PSMC4 (BIND) [PMID 16137620]; PSMC5 (BioGRID) [PMID 19144644]; PSME3 (IntAct/BioGRID/HPRD) [PMID 16051665, 16439211]; PTEN (IntAct/BioGRID) [PMID 23514585]; PVT1 (BIND) [PMID 15808510]; PYGM (BIND) [PMID 15808510]; QPCTL (BIND) [PMID 16137620]; QTRT2 (HPRD) [PMID 15174051]; RAB28 (IntAct/BioGRID) [PMID 27173435]; RAB34 (BIND) [PMID 15788656]; RAC1 (BioGRID) [PMID 35831314]; RANBP2 (HPRD) [PMID 15174051]; RANBP3 (HPRD) [PMID 15174051]; RARA (BIND/IntAct/BioGRID/HPRD) [PMID 9192892, 9238002, 9346901, 12665583, 15604093, 16456540 and 4 more]; RARB (HPRD) [PMID 12665583]; RARG (BIND/BioGRID/HPRD) [PMID 12665583, 15604093]; RASGRP2 (BIND) [PMID 15808510]; RBL1 (BIND) [PMID 15808510]; RBM15 (BioGRID) [PMID 17360478]; RELA (BIND/IntAct/BioGRID/HPRD) [PMID 15383283, 15808510, 16331275, 16456540]; RESF1 (HPRD) [PMID 15174051]; RFX1 (BioGRID) [PMID 20181721]; RHOU (BioGRID) [PMID 31871319].
NCOA3 interacts with RLF (HPRD) [PMID 15174051]; RNF113A (BioGRID) [PMID 35819319]; RORC (BioGRID) [PMID 34135062]; RPS9 (BIND) [PMID 16137620]; RRM1 (BIND) [PMID 15808510]; RRM2B (BIND) [PMID 15808510]; RXRA (BIND/BioGRID/HPRD) [PMID 9267036, 9346901, 11027271, 11851396, 15863722]; RXRB (BIND/HPRD) [PMID 9267036, 9346901]; RYR2 (HPRD) [PMID 15174051]; SACS (HPRD) [PMID 15174051]; SARS2 (BIND) [PMID 16137620]; SCAF1 (HPRD) [PMID 15174051]; SCARA5 (BIND) [PMID 15808510]; SCN5A (HPRD) [PMID 15174051]; SEC61B (HPRD) [PMID 15174051]; SEMA6C (HPRD) [PMID 15174051]; SERPING1 (HPRD) [PMID 15174051]; SETX (HPRD) [PMID 15174051]; SF1 (BIND) [PMID 15808510]; SGO2 (HPRD) [PMID 15174051]; SH3BP5 (HPRD) [PMID 15174051]; SIGLEC12 (BIND) [PMID 16137620]; SLA2 (HPRD) [PMID 15174051]; SLC1A2 (BIND) [PMID 15808510]; SLC1A5 (HPRD) [PMID 15174051].
NCOA3 interacts with SLC22A2 (BioGRID) [PMID 31318583]; SLC25A13 (HPRD) [PMID 15174051]; SLC25A19 (BIND) [PMID 15788656]; SLC3A2 (BIND) [PMID 15808510]; SLC6A5 (BIND) [PMID 15808510]; SLC9A8 (HPRD) [PMID 15174051]; SMAD2 (BioGRID) [PMID 16751102, 18003620, 35831314]; SMAD3 (BioGRID) [PMID 18003620]; SMAD4 (BioGRID) [PMID 35831314]; SMARCC1 (BioGRID) [PMID 35831314]; SMARCC2 (BioGRID) [PMID 35831314]; SMARCE1 (HPRD) [PMID 12145209]; SMG7 (BioGRID) [PMID 29395067]; SNRPA (BIND) [PMID 16137620]; SNRPD2 (BIND) [PMID 16137620]; SORBS3 (HPRD) [PMID 15174051]; SOX10 (IntAct/BioGRID) [PMID 35140242]; SOX15 (IntAct/BioGRID) [PMID 35140242]; SOX17 (IntAct/BioGRID) [PMID 35140242]; SOX2 (IntAct/BioGRID) [PMID 28794006, 35140242]; SOX6 (IntAct/BioGRID) [PMID 35140242]; SOX7 (IntAct) [PMID 35016035]; SOX9 (IntAct/BioGRID) [PMID 35140242]; SP7 (IntAct/BioGRID) [PMID 35140242]; SPAST (HPRD) [PMID 15174051].
NCOA3 interacts with SPATA31A7 (HPRD) [PMID 15174051]; SPI1 (BIND) [PMID 15808510]; SPOP (IntAct/BioGRID) [PMID 21577200, 23559371, 28805822, 29996942, 34144977]; SPTA1 (BioGRID) [PMID 16051665]; SPTBN4 (BIND) [PMID 16137620]; SREBF1 (BIND) [PMID 15788656]; ST13 (HPRD) [PMID 15174051]; STAR (BIND) [PMID 15808510]; STAT6 (BioGRID) [PMID 10373589, 15145939]; SUFU (HPRD) [PMID 14611647]; SUMO1 (HPRD) [PMID 16760465]; SUMO2 (IntAct) [PMID 26153859]; SUZ12 (BioGRID) [PMID 27634302]; SYT8 (BIND) [PMID 15808510]; TAOK1 (BIND) [PMID 15788656]; TBC1D17 (BIND) [PMID 16137620]; TBC1D3 (BIND) [PMID 15788656]; TBP (HPRD) [PMID 9267036]; TBR1 (IntAct/BioGRID) [PMID 35140242]; TBXA2R (BIND) [PMID 16137620]; TBXT (IntAct/BioGRID) [PMID 35140242]; TCN1 (BIND) [PMID 15808510]; TFPT (BIND) [PMID 16137620]; TGFB1 (BIND) [PMID 16137620]; THRA (BioGRID) [PMID 11117530].
NCOA3 interacts with THRAP3 (HPRD) [PMID 15174051]; THRB (BIND/IntAct/BioGRID/HPRD) [PMID 9267036, 9346901, 15604093, 20956942]; TIAM1 (HPRD) [PMID 15174051]; TIPARP (BioGRID) [PMID 35439318]; TLE3 (BioGRID) [PMID 37689310]; TLN2 (HPRD) [PMID 15174051]; TLX1 (IntAct/BioGRID) [PMID 35140242]; TLX3 (IntAct/BioGRID) [PMID 35140242]; TMEM115 (HPRD) [PMID 15174051]; TMEM132A (IntAct/BioGRID) [PMID 26496610]; TMEM41B (BIND) [PMID 15808510]; TNFRSF10B (BIND) [PMID 15808510]; TP53 (BioGRID) [PMID 10551785]; TP53BP1 (BioGRID) [PMID 21914189]; TP53INP1 (BIND) [PMID 15808510]; TPR (BioGRID) [PMID 16051665]; TRAPPC11 (HPRD) [PMID 15174051]; TRIM21 (IntAct/BioGRID) [PMID 11971985, 16051665]; TRIM33 (BioGRID) [PMID 35831314]; TRIM5 (BIND) [PMID 15808510]; TRIM55 (BIND) [PMID 15808510]; TRIM6 (BIND) [PMID 15808510]; TRPS1 (IntAct) [PMID 26153859]; TSC22D1 (HPRD) [PMID 15174051]; TSEN34 (BIND) [PMID 16137620].
NCOA3 interacts with TSPAN32 (BIND) [PMID 15808510]; TTN (HPRD) [PMID 15174051]; TTPAL (HPRD) [PMID 15174051]; TTR (HPRD) [PMID 15174051]; TTYH1 (BIND) [PMID 16137620]; UBE3A (BioGRID) [PMID 16951183]; UVRAG (BIND) [PMID 15808510]; VDR (BIND/BioGRID) [PMID 9267036, 10224118, 10681591, 12893883, 15888456, 15919092 and 1 more]; VIRMA (BioGRID) [PMID 29507755]; WEE1 (BIND) [PMID 15808510]; XAB2 (BIND) [PMID 16137620]; XPO1 (BioGRID) [PMID 26673895]; XRCC5 (IntAct/BioGRID) [PMID 26496610]; YWHAH (HPRD) [PMID 11266503]; YWHAQ (BioGRID) [PMID 11266503]; ZFAT (BIND) [PMID 15808510]; ZNF232 (HPRD) [PMID 15174051]; ZNF292 (HPRD) [PMID 15174051]; ZNF302 (BIND) [PMID 16137620]; ZNF610 (BIND) [PMID 16137620]; ZNF613 (BIND) [PMID 16137620]; ZNF880 (BIND) [PMID 16137620]; ZPR1 (BIND) [PMID 15808510].
NCOA3 is in a complex with AR (CORUM) [PMID 16951154]; ARID1B (CORUM) [PMID 16751102]; BCL3 (CORUM) [PMID 16331275]; CHUK (CORUM) [PMID 11971985, 15808510]; CREBBP (CORUM) [PMID 9267036, 11971985, 16751102]; EP300 (CORUM) [PMID 9267036]; ESR1 (CORUM) [PMID 15808510, 16331275]; IKBKB (CORUM) [PMID 11971985]; IKBKG (CORUM) [PMID 11971985]; KAT2B (CORUM) [PMID 9267036]; MAK (CORUM) [PMID 16951154]; NCOA2 (CORUM) [PMID 11971985]; RELA (CORUM) [PMID 16331275]; RO60 (CORUM) [PMID 11971985]; SMAD2 (CORUM) [PMID 16751102]; SMAD3 (CORUM) [PMID 16751102]; SMAD4 (CORUM) [PMID 16751102]; SMARCA4 (CORUM) [PMID 16751102]; SMARCC1 (CORUM) [PMID 16751102]; SMARCC2 (CORUM) [PMID 16751102]; TRIM33 (CORUM) [PMID 16751102].